# muscle organ development (GO:0007517)

Organism: Rattus norvegicus
Source: miEAA, GO Annotations indirect mature

microRNAs (3):
- rno-miR-206-3p
- rno-miR-1-3p
- rno-miR-34a-5p
